dilated cardiomyopathy 1P
Homo sapiens, GenCC gene-disease validity submissions

Identifier: MONDO:0012362

Genes (1):
- PLN (phospholamban): strong (autosomal dominant, Ambry Genetics); strong (autosomal dominant, Labcorp Genetics (formerly Invitae)) PMID:12639993 PMID:17655857; definitive (autosomal dominant, G2P) PMID:12639993 PMID:16432188
